Disease: nemaline myopathy 7
Species: Caenorhabditis elegans
Database: Alliance of Genome Resources disease annotations
Description: A nemaline myopathy characterized by very early onset of hypotonia and delayed motor development that has material basis in homozygous mutation in the CFL2 gene on chromosome 14q13.
Identifier: DOID:0110934
Synonyms: NEM7; nemaline myopathy 7, autosomal recessive
Parent terms: is a autosomal recessive disease; is a nemaline myopathy
Evidence codes: IEA electronic annotation

Associated genes (2):
- ctns-1 (Cystinosin homolog): implicated via orthology, IEA based on ERS1 (Sce)
- F53E2.2 (Actin-depolymerizing factor 1): implicated via orthology, IEA based on CFL2 (Hsa), tsr (Dme)
